Organism: Rattus norvegicus
Source: Rat Genome Database disease ontology annotations
Evidence codes: ISO sequence orthology

Genes annotated directly (10):
- Tnfsf11 (TNF superfamily member 11): ISO from CTD PMID:26319416
- Cyp19a1 (cytochrome P450, family 19, subfamily a, polypeptide 1): ISO from CTD PMID:11985600
- Tnfrsf11b (TNF receptor superfamily member 11B): ISO from CTD PMID:15845617
- Ahr (aryl hydrocarbon receptor): ISO from CTD PMID:19934163
- Pthlh (parathyroid hormone-like hormone): ISO from CTD PMID:16769263
- Cxcl2 (C-X-C motif chemokine ligand 2): ISO from CTD PMID:21507677
- Ghrl (ghrelin and obestatin prepropeptide): ISO from CTD PMID:29477364
- Bmp7 (bone morphogenetic protein 7): ISO from CTD PMID:17513972
- Col2a1 (collagen type II alpha 1 chain): ISO from CTD PMID:27028940
- Pth (parathyroid hormone): ISO from CTD PMID:9881647

Further genes annotated to more specific terms (193):
Abl1, Ace, Ace2, Acp5, Actg1, Adcy5, Ager, Agtr1a, Agtr2, Alpl, Antxr2, Anxa2, Ar, Arvcf, Asxl3, Atic, Atm, Atp1a3, Atp4b, Banf1, Bax, Bcl2, Bglap, Bmp15, Bmp2,
Bmp4, Ca2, Calcr, Cap1, Cat, Ccr2, Cct2, Cftr, Chd5, Ciita, Clec11a, Col1a1, Col1a2, Copb2, Ctnnb1, Ctsc, Ctsk, Cxcl3, Cxcr4, Cyp17a1, Cyp24a1, Daam2, Ddr2, Dspp, Eno1,
Ercc1, Esr1, Esr2, Esrra, Fbn1, Fdps, Fga, Fgb, Fgf23, Foxg1, Gapdh, Gc, Gh1, Ghr, Golm1, Gorab, Gpc6, Gpd2, Gpx1, Gsn, Gsr, Gstp1, Hfe, Hif1a, Ibsp,
Id4, Idh2, Ifih1, Ifngr1, Ifnl1, Igf1, Igf1r, Igf2, Igfbp3, Il10, Il1a, Il1b, Il1rn, Il6, Il6r, Il7, Irak3, Irs1, Irs2, Itgav, Kif22, Kif5b, Kl, Lemd3, Lep,
Lepr, Lig4, Lmna, Lpcat2, Lrp5, Ltf, Ly6al, Mafb, Mapk14, Mas1, Mcm8, Mcm9, Mettl3, Mgll, Mill1, Mir152, Mmp14, Mmp2, Mmp7, Mmp9, Mtnr1a, Myc, Myo1e, Nfatc1, Nherf1,
Nog, Notch2, Nrip1, Ofd1, Oscar, Oxct1, P4hb, Park7, Parp1, Pcna, Pdgfrb, Pdlim4, Pgls, Phgdh, Pkd1, Pkm, Plek, Pls3, Pnp, Pomc, Pparg, Prdx3, Psma2, Psma5, Ptger4,
Ptk2b, Rab7b, Ren, Rig1, Rit1, Rsu1, Runx2, Ryr1, Satb2, Scn2a, Scn9a, Serpinf1, Sh3bp2, Sirt1, Slc34a1, Slc34a3, Slc5a2, Slc6a14, Smad4, Sod2, Sorbs1, Spop, Spp1, Src, Tbx15,
Terc, Tgfb1, Tln1, Tnf, Tnfrsf11a, Tnfrsf1b, Tpi1, Tpm4, Tuba1b, Tuba1c, U2af1, Vcl, Vdr, Vtn, Wdr1, Wnt1, Zdhhc13, Zmpste24

Disease: bone resorption disease
A bone remodeling disease that results in an abnormal decrease of bone density or mass.
Identifier: DOID:0080011
Synonyms: Bone Resorption; Bone Resorptions; Osteoclastic Bone Loss; Osteoclastic Bone Losses
Parent terms: is a bone disease; is a bone remodeling disease
Child terms with annotated genes: cherubism (2); osteoporosis (165); Alveolar Bone Loss (23); Osteolysis (27)
